3'-5' DNA helicase activity
Homo sapiens, Gene Ontology annotations

Unwinding a DNA helix in the direction 5' to 3', driven by ATP hydrolysis.

Identifier: GO:0043138
Synonyms: 3' to 5' DNA helicase activity; ATP-dependent 3' to 5' DNA helicase activity; ATP-dependent 3'-5' DNA helicase activity
Parent terms: is a DNA helicase activity
Child terms with annotated genes: single-stranded 3'-5' DNA helicase activity (3)
Aspect: molecular function
Evidence codes: EXP inferred from experiment; IBA biological aspect of ancestor; IDA direct assay; IEA electronic annotation; IMP mutant phenotype; ISS sequence or structural similarity; NAS non-traceable author statement; TAS traceable author statement

Genes annotated directly (20):
- WRN (WRN RecQ like helicase): enables, IDA PMID:17715146; EXP PMID:9611231; TAS; IEA; 1 more
- FANCM (FA complementation group M): enables, IEA; IBA
- XRCC6 (X-ray repair cross complementing 6): enables, IEA
- RECQL4 (RecQ like helicase 4): enables, EXP PMID:28653661; IBA
- DHX9 (DExH-box helicase 9): enables, IDA PMID:21561811; ISS; IBA
- XRCC5 (X-ray repair cross complementing 5): enables, IEA
- NAV2 (neuron navigator 2): enables, IDA PMID:12214280
- POLQ (DNA polymerase theta): enables, IEA
- MCM5 (minichromosome maintenance complex component 5): contributes to, IBA
- ERCC3 (ERCC excision repair 3, TFIIH core complex helicase subunit): enables, IDA PMID:17466626; IMP PMID:8663148; TAS; IEA; 1 more
- BLM (BLM RecQ like helicase): enables, EXP PMID:24816114; EXP PMID:25901030; IDA PMID:9388193; EXP PMID:9765292; 3 more
- RECQL5 (RecQ like helicase 5): enables, IEA; IBA
- MCM9 (minichromosome maintenance 9 homologous recombination repair factor): enables, IDA PMID:37309874; IEA
- MCM8 (minichromosome maintenance 8 homologous recombination repair factor): enables, IDA PMID:37309874; IEA
- HFM1 (helicase for meiosis 1): enables, IEA; ISS
- HELQ (helicase, POLQ like): enables, EXP PMID:11751861; EXP PMID:34316696; EXP PMID:34937945; IEA
- MCM2 (minichromosome maintenance complex component 2): contributes to, IBA
- ASCC3 (activating signal cointegrator 1 complex subunit 3): enables, IDA PMID:22055184; IEA; IBA
- RECQL (RecQ like helicase): enables, IDA PMID:35025765; IDA PMID:8056767; IEA; IBA
- FBH1 (F-box DNA helicase 1): enables, IDA PMID:11956208; IDA PMID:23393192; IEA; IBA

Shown not to apply (1):
- RECQL4 : enables, IMP PMID:19177149

Complexes and other annotated entities (3):
- ASCC DNA alkylation repair complex: enables, NAS PMID:29997253
- NuA4 histone acetyltransferase complex: enables, NAS PMID:14966270
- RQT ribosome-associated quality control trigger complex: enables, NAS PMID:32099016

Further genes annotated to more specific terms (1):
- MCM6 (minichromosome maintenance complex component 6)
